Organism: Mus musculus
Source: Alliance of Genome Resources disease annotations
Evidence codes: IEA electronic annotation; TAS traceable author statement

Associated genes (1):
- F12: implicated, TAS (F12<tm1Pbfd>) PMID:16009717 | implicated via orthology, IEA based on F12 (Hsa)

Disease: factor XII deficiency
A blood coagulation disease that is characterized by prolonged PTT time without clinical symptoms, and has material basis in a mutation in the F12 gene on chromosome 5q33.
Identifier: DOID:2231
Synonyms: Coagulation Factor 12 Deficiency; F12 deficiency; factor 12 deficiencies; Factor 12 Deficiency; factor XII deficiencies; factor XII deficiency disease
Parent terms: is a autosomal recessive disease; is a hemorrhagic disease; is a Inherited Blood Coagulation Disease; is a Coagulation Protein Disorders
